arteriovenous malformation
Xenopus laevis, Alliance of Genome Resources disease annotations

A hemangioma that is characterized by a configuration of blood vessels that shunts arterial blood directly into veins by bypassing the capillary system.

Identifier: DOID:11294
Synonyms: arteriovenous hemangioma; arteriovenous malformations; cirsoid aneurysm; racemose aneurysm; racemose angioma; racemose hemangioma
Parent terms: is a hemangioma; is a Vascular Malformations
Child terms with annotated genes: multiple cutaneous and mucosal venous malformations (2); arteriovenous malformations of the brain (12)
Evidence codes: IEA electronic annotation

Associated genes (18):
- eng.L (endoglin L homeolog): implicated via orthology, IEA based on ENG (Hsa)
- eng.S (endoglin S homeolog): implicated via orthology, IEA based on ENG (Hsa)
- fgf2.L (fibroblast growth factor 2 L homeolog): marker via orthology, IEA based on FGF2 (Hsa)
- fgf2.S (fibroblast growth factor 2 S homeolog): marker via orthology, IEA based on FGF2 (Hsa)
- glmn.L (glomulin, FKBP associated protein L homeolog): implicated via orthology, IEA based on GLMN (Hsa)
- mmp9.2.L (matrix metallopeptidase 9 gene 2 L homeolog): marker via orthology, IEA based on MMP9 (Hsa)
- mmp9.2.S (matrix metallopeptidase 9 gene 2 S homeolog): marker via orthology, IEA based on MMP9 (Hsa)
- mmp9.S (matrix metallopeptidase 9 gene 1 S homeolog): marker via orthology, IEA based on MMP9 (Hsa)
- pik3ca.L (phosphatidylinositol-4,5-bisphosphate 3-kinase catalytic subunit alpha L homeolog): implicated via orthology, IEA based on PIK3CA (Hsa)
- pik3ca.S (phosphatidylinositol-4,5-bisphosphate 3-kinase catalytic subunit alpha S homeolog): implicated via orthology, IEA based on PIK3CA (Hsa)
- rasa1.L (RAS p21 protein activator (GTPase activating protein) 1 L homeolog): implicated via orthology, IEA based on RASA1 (Hsa)
- rasa1.S (RAS p21 protein activator (GTPase activating protein) 1 S homeolog): implicated via orthology, IEA based on RASA1 (Hsa)
- rbp4.L (retinol binding protein 4 L homeolog): marker via orthology, IEA based on RBP4 (Hsa)
- rbp4.S (retinol binding protein 4 S homeolog): marker via orthology, IEA based on RBP4 (Hsa)
- tek.L (TEK receptor tyrosine kinase L homeolog): implicated via orthology, IEA based on TEK (Hsa)
- tek.S (TEK receptor tyrosine kinase S homeolog): implicated via orthology, IEA based on TEK (Hsa)
- vegfa.L (vascular endothelial growth factor A L homeolog): marker via orthology, IEA based on VEGFA (Hsa)
- vegfa.S (vascular endothelial growth factor A S homeolog): marker via orthology, IEA based on VEGFA (Hsa)

Further genes annotated to more specific terms (8):
- flt1.L (fms-related tyrosine kinase 1 L homeolog)
- flt1.S (fms-related tyrosine kinase 1 S homeolog)
- il6.L (interleukin 6 L homeolog)
- il6.S (interleukin 6 S homeolog)
- kdr.L (kinase insert domain receptor L homeolog)
- kdr.S (kinase insert domain receptor S homeolog)
- krasl.L (KRAS proto-oncogene, GTPase like L homeolog)
- krasl.S (KRAS proto-oncogene, GTPase like S homeolog)
